myosin V binding
Macaca mulatta, Gene Ontology annotations

Binding to a class V myosin; myosin V is a dimeric molecule involved in intracellular transport.

Identifier: GO:0031489
Parent terms: is a myosin binding
Aspect: molecular function
Evidence codes: IBA biological aspect of ancestor; IEA electronic annotation

Genes annotated directly: enables, IBA; IEA (4):
- RAB39B (RAB39B, member RAS oncogene family)
- RAB3A (RAB3A, member RAS oncogene family)
- RAB3B (RAB3B, member RAS oncogene family)
- RAB3D (RAB3D, member RAS oncogene family)

Genes annotated directly: enables, IEA (10):
- RAB10 (RAB10, member RAS oncogene family)
- RAB11A (RAB11A, member RAS oncogene family)
- RAB11B (RAB11B, member RAS oncogene family)
- RAB14 (RAB14, member RAS oncogene family)
- RAB25 (RAB25, member RAS oncogene family)
- RAB27B (RAB27B, member RAS oncogene family)
- RAB3C (RAB3C, member RAS oncogene family)
- RAB6A (RAB6A, member RAS oncogene family)
- RAB6B (RAB6B, member RAS oncogene family)
- RAB8A (RAB8A, member RAS oncogene family)
